microRNA set: GO0051014 actin filament severing
Species: Homo sapiens
Database: miEAA, miRWalk GO mature

microRNAs (9):
hsa-miR-124-3p, hsa-miR-186-5p, hsa-miR-214-3p, hsa-miR-484, hsa-miR-7-5p, hsa-miR-335-5p, hsa-miR-98-5p, hsa-miR-191-5p, hsa-miR-125a-5p
